Signature: Thryoid_Chevillard04_43genes
Species: Homo sapiens
Database: GeneSigDB
Description: Table 2. List of genes of which the expression permits to distinguish follicular adenomas from follicular carcinomas
Tissue: Thyroid
Study organism: Human
Platform: Custom cDNA Array
Source paper: PMID 15475448, Table21

Genes (36):
ACACA, ADCY1, AQP4, ARL1, BNIP3, CASR, CD47, DNAJB1, DUSP1, DUSP5, EIF2AK3, EXT2, GOLGB1, GRN, HPCAL4, ID4, IMMT, KRT8, MCM7, MEIS2, NF2, PKIA, PPP1R14C, PRKACB, PSG7,
QPCT, RAP2A, SCGB1A1, SELENBP1, SEZ6L, SLC1A1, SRR, TFRC, UBE2V1, USP7, ZFX
